Organism: Bos taurus
Source: Gene Ontology annotations
Aspect: biological process
Evidence codes: IEA electronic annotation; ISS sequence or structural similarity

Genes annotated directly (2):
- ACOT9 (acyl-CoA thioesterase 9): involved in, ISS
- CRAT (carnitine O-acetyltransferase): involved in, IEA

Further genes annotated to more specific terms (3):
OXSM, ACADS, LOC508916

GO term: short-chain fatty acid metabolic process
The chemical reactions and pathways involving a short-chain fatty acid. A short-chain fatty acid has an aliphatic tail containing fewer than 6 carbons.
Identifier: GO:0046459
Synonyms: short-chain fatty acid metabolism
Parent terms: is a fatty acid metabolic process
Child terms with annotated genes: butyrate metabolic process (1); short-chain fatty acid catabolic process (2); short-chain fatty acid biosynthetic process (1)
